Organism: Caenorhabditis elegans
Source: Alliance of Genome Resources disease annotations
Evidence codes: IEA electronic annotation

Associated genes (44):
- arx-6 (putative actin-related protein 2/3 complex subunit 4): implicated via orthology, IEA based on Arpc4 (Mmu)
- cav-1 (Caveolin;Caveolin-1): marker via orthology, IEA based on CAV1 (Hsa)
- cav-2 (Caveolin-2): marker via orthology, IEA based on CAV1 (Hsa)
- cki-2 (Cyclin-dependent kinase inhibitor domain-containing protein): marker via orthology, IEA based on CDKN1A (Hsa)
- ctl-1 (Catalase-2): marker via orthology, IEA based on CAT (Hsa)
- ctl-2 (Peroxisomal catalase 1): marker via orthology, IEA based on CAT (Hsa)
- ctl-3 (Catalase): marker via orthology, IEA based on CAT (Hsa)
- daf-12 (Nuclear hormone receptor HR3;Nuclear hormone receptor family member daf-12): implicated via orthology, IEA based on VDR (Hsa)
- F56A4.3 (GST N-terminal domain-containing protein): marker via orthology, IEA based on GSTP1 (Hsa)
- F56A4.4 (GST N-terminal domain-containing protein): marker via orthology, IEA based on GSTP1 (Hsa)
- gba-1 (Putative glucosylceramidase 1): marker via orthology, IEA based on GBA1 (Hsa)
- gba-2 (Putative glucosylceramidase 2): marker via orthology, IEA based on GBA1 (Hsa)
- gba-3 (Putative glucosylceramidase 3): marker via orthology, IEA based on GBA1 (Hsa)
- gba-4 (Putative glucosylceramidase 4): marker via orthology, IEA based on GBA1 (Hsa)
- gst-1 (Glutathione S-transferase P): marker via orthology, IEA based on GSTP1 (Hsa)
- gst-10 (Glutathione S-transferase P 10;glutathione transferase): marker via orthology, IEA based on GSTM1 (Hsa), GSTP1 (Hsa)
- gst-23 (Glutathione S-transferase): marker via orthology, IEA based on GSTM1 (Hsa), GSTP1 (Hsa)
- gst-25 (Glutathione S-transferase): marker via orthology, IEA based on GSTP1 (Hsa)
- gst-41 (glutathione transferase): marker via orthology, IEA based on GSTP1 (Hsa)
- gstk-1 (Glutathione S-transferase kappa 1): marker via orthology, IEA based on GSTK1 (Hsa)
- gstk-2 (Glutathione s-transferase kappa 2): marker via orthology, IEA based on GSTK1 (Hsa)
- haf-7 (HAlF transporter (PGP related)): implicated via orthology, IEA based on TAP1 (Hsa), TAP2 (Hsa)
- haf-8 (HAlF transporter (PGP related)): implicated via orthology, IEA based on TAP1 (Hsa), TAP2 (Hsa)
- hif-1 (Hypoxia-inducible factor 1;PAS domain-containing protein): marker via orthology, IEA based on EPAS1 (Hsa), HIF1A (Hsa)
- lbp-7 (Fatty acid-binding protein homolog 7): marker via orthology, IEA based on FABP5 (Hsa)
- lbp-8 (Fatty acid-binding protein homolog 8): marker via orthology, IEA based on FABP5 (Hsa)
- lip-1 (Dual specificity protein phosphatase lip-1): marker via orthology, IEA based on DUSP1 (Hsa)
- nex-3 (Annexin): marker via orthology, IEA based on ANXA1 (Hsa)
- nhr-2 (Nuclear hormone receptor family member nhr-2): implicated via orthology, IEA based on PPARD (Hsa)
- nhr-48 (Nuclear hormone receptor family member nhr-48;Nuclear receptor domain-containing protein): implicated via orthology, IEA based on VDR (Hsa)
- pat-3 (Integrin beta pat-3): implicated via orthology, IEA based on ITGB1 (Hsa), Itgb2 (Mmu)
- pbs-1 (Proteasome subunit beta): implicated via orthology, IEA based on PSMB9 (Hsa)
- pik-1 (Pelle-like serine/threonine-protein kinase pik-1): marker via orthology, IEA based on IRAK1 (Hsa)
- ptpn-22 (Protein-tyrosine-phosphatase): implicated via orthology, IEA based on PTPN22 (Hsa)
- sod-2 (Superoxide dismutase): marker via orthology, IEA based on SOD2 (Hsa)
- sod-3 (Superoxide dismutase): marker via orthology, IEA based on SOD2 (Hsa)
- sptl-2 (Serine palmitoyltransferase 2): implicated via orthology, IEA based on Sptlc2 (Mmu)
- sptl-3 (Serine palmitoyltransferase 3): implicated via orthology, IEA based on Sptlc2 (Mmu)
- sta-1 (Signal transducer and activator of transcription 1): implicated via orthology, IEA based on STAT4 (Hsa); IEA based on STAT3 (Hsa), Stat3 (Mmu)
- ttc-7 (TPR_REGION domain-containing protein;Tetratricopeptide repeat protein 7 N-terminal domain-containing protein): implicated via orthology, IEA based on Ttc7 (Mmu)
- ver-1 (Protein ver-1): marker via orthology, IEA based on KDR (Hsa); IEA based on FLT1 (Hsa)
- ver-3 (Tyrosine-protein kinase receptor ver-3): marker via orthology, IEA based on KDR (Hsa); IEA based on FLT1 (Hsa)
- ver-4 (Tyrosine-protein kinase receptor ver-4): marker via orthology, IEA based on KDR (Hsa); IEA based on FLT1 (Hsa)
- Y45G12C.3 (GST N-terminal domain-containing protein): marker via orthology, IEA based on GSTP1 (Hsa)

Further genes annotated to more specific terms (2):
- zmp-5 (Peptidase metallopeptidase domain-containing protein)
- zmp-6 (Peptidase metallopeptidase domain-containing protein)

Disease: psoriasis
A skin disease that is characterized by patches of thick red skin and silvery scales.
Identifier: DOID:8893
Synonyms: palmoplantaris pustulosis; PALMOPLANTAR PUSTULOSIS; Psoriases; pustular psoriasis 2; pustular psoriasis of palms and soles; pustulosis of palms and soles
Parent terms: is a autoimmune disease of skin and connective tissue; is a primary immunodeficiency disease; is a Papulosquamous Skin Diseases
Child terms with annotated genes: psoriatic arthritis (5)
